# Mouse 347 L6b CTX

Organism: Mus musculus
Source: Enrichr library Allen Brain Atlas 10x scRNA 2021
Set type: marker genes of a cell type
Resource: https://portal.brain-map.org/

Up-regulated or higher (89):
- 4833422C13Rik (RIKEN cDNA 4833422C13 gene)
- Acbd6 (acyl-Coenzyme A binding domain containing 6)
- Acvr2a (activin receptor IIA)
- Adk (adenosine kinase)
- Amotl1 (angiomotin-like 1)
- Arhgef3 (Rho guanine nucleotide exchange factor 3)
- Atp8b1 (ATPase, class I, type 8B, member 1)
- Bcl2l1 (BCL2-like 1)
- Camk1 (calcium/calmodulin-dependent protein kinase I)
- Cblb (Cbl proto-oncogene b)
- Cdh18 (cadherin 18)
- Cep112 (centrosomal protein 112)
- Chga (chromogranin A)
- Chst11 (carbohydrate sulfotransferase 11)
- Cib2 (calcium and integrin binding family member 2)
- Cited2 (Cbp/p300-interacting transactivator, with Glu/Asp-rich carboxy-terminal domain, 2)
- Csgalnact1 (chondroitin sulfate N-acetylgalactosaminyltransferase 1)
- Csnk2a2 (casein kinase 2, alpha prime polypeptide)
- Ctxn2 (cortexin 2)
- Cyb5a (cytochrome b5 type A (microsomal))
- Cyth3 (cytohesin 3)
- Desi2 (desumoylating isopeptidase 2)
- Dip2a (disco interacting protein 2 homolog A)
- Emx1 (empty spiracles homeobox 1)
- Fam163b (family with sequence similarity 163, member B)
- Fbxl7 (F-box and leucine-rich repeat protein 7)
- Fmn1 (formin 1)
- Gfra4 (glial cell line derived neurotrophic factor family receptor alpha 4)
- Gm44511
- Gng12 (guanine nucleotide binding protein (G protein), gamma 12)
- Grk2 (G protein-coupled receptor kinase 2)
- Hectd2 (HECT domain E3 ubiquitin protein ligase 2)
- Hipk2 (homeodomain interacting protein kinase 2)
- Hnrnpll (heterogeneous nuclear ribonucleoprotein L-like)
- Inpp4b (inositol polyphosphate-4-phosphatase, type II)
- Inpp5a (inositol polyphosphate-5-phosphatase A)
- Iqgap1 (IQ motif containing GTPase activating protein 1)
- Itga5 (integrin alpha 5 (fibronectin receptor alpha))
- Itgb1 (integrin beta 1 (fibronectin receptor beta))
- Kcnn3 (potassium intermediate/small conductance calcium-activated channel, subfamily N, member 3)
- Lamc1 (laminin, gamma 1)
- Lhfpl3 (lipoma HMGIC fusion partner-like 3)
- Lrp8 (low density lipoprotein receptor-related protein 8, apolipoprotein e receptor)
- Lrrc8d (leucine rich repeat containing 8D)
- Lysmd2 (LysM, putative peptidoglycan-binding, domain containing 2)
- Lyst (lysosomal trafficking regulator)
- Map3k10 (mitogen-activated protein kinase kinase kinase 10)
- Mark1 (MAP/microtubule affinity regulating kinase 1)
- Mboat2 (membrane bound O-acyltransferase domain containing 2)
- Mphosph9 (M-phase phosphoprotein 9)
- Mpi (mannose phosphate isomerase)
- Mpv17l (Mpv17 transgene, kidney disease mutant-like)
- N4bp2l1 (NEDD4 binding protein 2-like 1)
- Nhsl2 (NHS like 2)
- Oprm1 (opioid receptor, mu 1)
- Osbp2 (oxysterol binding protein 2)
- Osbpl10 (oxysterol binding protein-like 10)
- Pakap (paralemmin A kinase anchor protein)
- Pgr (progesterone receptor)
- Pitpnm3 (PITPNM family member 3)
- Pmepa1 (prostate transmembrane protein, androgen induced 1)
- Pnn (pinin)
- Pou6f2 (POU domain, class 6, transcription factor 2)
- Ptp4a3 (protein tyrosine phosphatase 4a3)
- Rab3gap2 (RAB3 GTPase activating protein subunit 2)
- Ralgps2 (Ral GEF with PH domain and SH3 binding motif 2)
- Rcn2 (reticulocalbin 2)
- Rgs20 (regulator of G-protein signaling 20)
- Rnf130 (ring finger protein 130)
- Rnf169 (ring finger protein 169)
- Rptor (regulatory associated protein of MTOR, complex 1)
- Rrbp1 (ribosome binding protein 1)
- Scg3 (secretogranin III)
- Sdk1 (sidekick cell adhesion molecule 1)
- Sema3a (sema domain, immunoglobulin domain (Ig), short basic domain, secreted, (semaphorin) 3A)
- Sfxn5 (sideroflexin 5)
- Snx9 (sorting nexin 9)
- Stard10 (StAR related lipid transfer domain containing 10)
- Stt3b (STT3, subunit of the oligosaccharyltransferase complex, homolog B (S. cerevisiae))
- Tmem121b (transmembrane protein 121B)
- Tmem151b (transmembrane protein 151B)
- Tmem158 (transmembrane protein 158)
- Tmem243 (transmembrane protein 243, mitochondrial)
- Tmod1 (tropomodulin 1)
- Tpbg (trophoblast glycoprotein)
- Ttc9 (tetratricopeptide repeat domain 9)
- Zfyve28 (zinc finger, FYVE domain containing 28)
- Zmiz2 (zinc finger, MIZ-type containing 2)
- Znrf1 (zinc and ring finger 1)

Down-regulated or lower (11):
Clstn2, Dpp6, Edil3, Kctd16, Pam, Plxna4, Rapgef4, Rasgrf1, Tcf4, Tenm4, Zeb2
